# abolished 2-oxoglutarate dioxygenase activity

Organism: Schizosaccharomyces pombe
Source: PomBase single-locus phenotype annotations

A molecular function phenotype in which a 2-oxoglutarate-dependent dioxygenase activity is absent.

Genes whose perturbation gives this phenotype (1):
- ofd2 (2-oxoglutarate-Fe(2+) oxygenase superfamily protein Ofd2): ofd2-H132A (amino_acid_mutation, Not assayed or wild type, Enzyme assay data) PMID:22235339

Identifier: FYPO:0004872
Synonyms: 2-oxoglutarate dioxygenase activity abolished; abolished 2-oxoglutarate-dependent dioxygenase activity; abolished oxidoreductase activity, acting on paired donors, with incorporation or reduction of molecular oxygen, 2-oxoglutarate as one donor, and incorporation of one atom each of oxygen into both donors
Parent terms: is a abolished catalytic activity; is a abnormal 2-oxoglutarate dioxygenase activity
